Esomeprazole Metabolism Pathway
Homo sapiens, PathWhiz, Enrichment Map gene sets

Identifier: PW000588

Genes (2):
- ATP4A (ATPase H+/K+ transporting subunit alpha)
- ATP4B (ATPase H+/K+ transporting subunit beta)
